Gene set: proteoglycan biosynthetic process (GO:0030166)
Species: Danio rerio
Database: FishEnrichr library GO Biological Process 2018
Set type: genes annotated to a Gene Ontology biological process

Genes (21):
- uxs1 (UDP-glucuronate decarboxylase 1)
- ext1b (exostosin glycosyltransferase 1b)
- b3gat1a (beta-1,3-glucuronyltransferase 1 (glucuronosyltransferase P) a)
- b3gat3 (beta-1,3-glucuronyltransferase 3 (glucuronosyltransferase I))
- b3gat1b (beta-1,3-glucuronyltransferase 1 (glucuronosyltransferase P) b)
- fam20b (FAM20B glycosaminoglycan xylosylkinase)
- ext2 (exostosin glycosyltransferase 2)
- ext1c (exostoses (multiple) 1c)
- cant1b (calcium activated nucleotidase 1b)
- ext1a (exostosin glycosyltransferase 1a)
- slc35b2 (solute carrier family 35 member B2)
- b4galt5 (beta-1,4-galactosyltransferase 5)
- chsy1 (chondroitin sulfate synthase 1)
- xylt1 (xylosyltransferase I)
- gpc4 (glypican 4)
- extl3 (exostosin like glycosyltransferase 3)
- b3gat2 (beta-1,3-glucuronyltransferase 2 (glucuronosyltransferase S))
- csgalnact2 (chondroitin sulfate N-acetylgalactosaminyltransferase 2)
- pxylp1 (2-phosphoxylose phosphatase 1)
- csgalnact1a (chondroitin sulfate N-acetylgalactosaminyltransferase 1a)
- cant1a (calcium activated nucleotidase 1a)
